Organism: Homo sapiens
Source: Harmonizome dataset CCLE Cell Line Gene Mutation Profiles
Set type: cell line
Association: gene-cell line associations by mutation of gene in cell line
Measurement: gene mutation by hybrid capture sequencing

Genes (543):
AKAP12, HDAC2, STK16, CTBP2, GUCY2D, MFSD2A, NOVA1, BIRC6, NEXMIF, PEAK1, FBN1, RALBP1, TENM1, TNIK, TLR3, CHD8, RARB, NPAT, IDH2, FLI1, FLNA, CARD14, GTSE1, ADGRB1, EPHB6,
CRYBG1, ADAMTS18, PIK3C2B, FURIN, CLK3, AXL, GLI2, CD40, LATS1, HAPLN1, POLG, SRPK3, BCAR1, GUCY2C, THBS3, UNC13C, PNCK, MSH3, SYK, DUSP6, TPO, EIF4A2, JUNB, ABL2, HNRNPH1,
ARFGEF1, TFDP1, ITGB4, NSD1, IL6ST, EIF2B5, MYC, CYLD, FGFR3, CDK1, HNRNPA2B1, PIK3R2, CDC42BPB, AR, TEK, PTPRC, UBE3B, SPRY2, XPO4, SERPINB1, RIOK3, CDH1, TRIM24, STK31, NGFR,
GLI1, MECOM, NOTCH1, GRIA3, ACVR2B, MAK, MAP4K5, EIF3H, NF2, ABCA3, MN1, ALPK2, BAX, KDR, TSHR, TIE1, CDK18, ABCC4, F8, MYH1, BIRC5, SLC22A15, PXK, KMT2C, ADARB2,
TFPT, NOS2, PCP4L1, FHIT, FLNB, TESK2, GUCY1A2, TOX3, MCF2, SP110, MMP2, AIFM3, HBD, MAP3K4, HIF1A, ATR, PCDH15, AKAP9, NCAM1, PIKFYVE, GRIN2B, PLK1, MAP3K1, RNF130, CNTRL,
AKAP6, LMTK3, EP300, NUDT11, IRAK4, LIMK2, MMP8, CYP27B1, PHF3, AXIN2, CDKL5, RPL22, KSR2, FMN2, ADAM29, ARHGAP29, DDR2, PAPPA, CASK, CHRNA3, MMP20, DGKB, HIP1, COL3A1, VPS13B,
DAPK3, TNNI3K, SMAD7, DST, TLN1, DHFR, PIK3C2G, GOPC, IRS1, TNKS2, MAP3K19, PRKCG, TGFBR1, TEC, TTL, MAPKAPK2, KAT6A, TNF, BRSK1, PIK3C2A, BCR, BCL3, FGFR2, LRP1, ERC1,
LRP2, SMARCA4, SPTAN1, AFF3, MAP2K6, MAP3K12, NOS3, NEK3, TRIM33, KRAS, BAD, PTEN, PHIP, AGAP2-AS1, ITGB6, FANCB, SDCCAG8, PREX2, ZNF608, ZNF423, CIT, CNTN1, ATP13A5, RGL1, BAP1,
RAD50, CDK19, NOTCH4, ELK1, RIF1, NAV3, RPS6KC1, SKP2, LCP1, RIOK2, AFDN, STK32A, IGF1R, XIAP, SULF1, GPR119, MTOR, MBIP, LZTR1, EML4, CDH11, HEPH, NTRK2, MCM3AP, ELAVL1,
TRIM42, RASGRF1, TRIM37, TRRAP, ACVR1C, FCRL4, ETV1, LRP6, MLKL, CDC42BPA, JAZF1, RPTOR, PSIP1, PMS1, MYO18B, PRKG2, STK25, SMC2, HSP90B1, TFRC, KLK7, PPP3CC, CHRNA5, RIMS2, NUP153,
SETDB1, ERG, BRAF, DYRK2, SNRK, NUP98, RBBP8, JAK3, TPR, KIT, TERT, HERC2, TAF1L, TRPM6, PRKDC, PGR, RHOA, CHEK1, PIK3CG, MAPK11, DOCK3, EPHA5, CHD9, BLM, VEGFD,
OSR1, FSCB, ESR1, SET, MYO3A, PIM2, CREB3L2, TNFRSF4, SPEN, PIK3R1, TFR2, TBCK, MSH2, RASA1, MAPKBP1, DIP2C, PRKX, APC, MYH10, PIK3CA, MPPED2, ILK, LGR5, CNTN5, SEPTIN6,
AXIN1, GMPS, TNN, EPS15, GPC3, CLPTM1L, CCDC50, EEF2K, MAPKAPK3, NUP214, PASK, VEGFC, CCNT1, HGF, BICRA, CREBBP, RBL1, HDAC6, WDHD1, BCL2A1, AGAP2, MLLT6, PLK2, MMP1, CSMD3,
CDC5L, DTX1, MAP3K9, WNK1, NR1H2, ATP10A, EDNRB, SACS, MARK1, CYP1B1, TRPS1, CDKL3, AMZ2, ZFYVE9, ALS2, FBXW7, TRIM67, MAF, LRP1B, FOXO1, TLK1, CASP6, PRKACA, RPS6KA6, DNMT3B,
EPHA4, BLK, MAML1, LRRK2, ROR1, GNAS, BCL11B, CARD11, BCL9, IGFBP5, ARID1A, BRD2, RICTOR, TLK2, PRKD1, RANBP17, CDK13, HNF1A, RPS6KA1, EWSR1, CHD1, FLT3, DCLK3, CXCR2, PKN3,
TET1, CLTCL1, TCERG1L, RUNX2, FGFR1, MYH11, MAPK4, ADAM32, COL14A1, NUP133, WNK4, MYCN, PTCH1, NCOA3, PIK3C3, LRRC7, CRTC1, PCM1, TSC1, ERLIN2, PRRX1, PPM1E, CYFIP1, MSH6, PPARA,
EPHA6, TRIB2, MAP2K3, CYP24A1, ERN1, CCND2, ERN2, BRCA2, PDZRN4, CTNNB1, ROS1, SCYL2, ADGRG4, MYLK3, ADAM17, NTRK3, RGS22, MAML3, DNAH8, KAT6B, TNRC6B, PRKCA, BNIP3, BMPR2, LRRK1,
TAF1, TNK2, PI4KA, TCF21, SBDS, ITIH6, GPR87, STAT3, MST1R, BRD3, NSD2, RAPGEF2, LATS2, SRC, COQ8A, BAG6, IKZF1, HOXC11, CDKN1A, FOXP1, ADAMTSL3, TGFB3, MYO3B, PDE4DIP, ATP11A,
ASH2L, ARHGEF7, RECQL4, ACACA, ITGA10, GCK, STRADA, CXCL12, CDK11A, ADAMTS2, PRCC, AAK1, EIF4G1, TRIO, GATA2, DEK, DLL1, INPP5D, AURKA, MAP4K4, EHBP1, RAC1, ZMYM2, LAMA1, AMER1,
ZNF331, OMD, CNTN6, TP63, CSPG4, UBR5, DNMT1, FOXE1, BRDT, PKN2, PAX3, KIAA1549, MSN, CHEK2, HDAC1, DAPK1, GSK3B, DYRK3, INPP4B, CLTC, BTRC, EPHA7, RBPJ, SHH, INSRR,
ABL1, RPS6KA5, ABI1, MALT1, CCNB1, OBSCN, JAG1, PTPRU, RAP1GDS1, TPM3, NACA, ADAM28, NIPBL, MAP4K2, GLI3, TLR4, PBX1, LIFR, CIC, DAB1, JAG2, HDAC4, ATRX, ITPR2, MAP3K14,
RPS6KA2, ACKR3, ASTN1, TYK2, ROCK1, SCYL3, SLK, TAOK3, TTN, PER1, TP53BP1, P2RX7, MAP4K3, PDGFB, RCBTB2, SOX11, PIP4K2B, PDCD11

Set: GP2D
